GO term: alpha-glucan biosynthetic process
Species: Pseudomonas aeruginosa PAO1
Database: Gene Ontology annotations
Description: The chemical reactions and pathways resulting in the formation of alpha-glucans, compounds composed of glucose residues linked by alpha-D-glucosidic bonds.
Identifier: GO:0030979
Synonyms: alpha-glucan anabolism; alpha-glucan biosynthesis; alpha-glucan formation; alpha-glucan synthesis
Parent terms: is a glucan biosynthetic process; is a alpha-glucan metabolic process
Aspect: biological process
Evidence codes: IEA electronic annotation

Genes annotated directly (1):
- PA2151 (alpha-1,4-glucan:maltose-1-phosphate maltosyltransferase): involved in, IEA
